Organism: Gallus gallus
Source: Gene Ontology annotations
Aspect: biological process
Evidence codes: IEA electronic annotation

Genes annotated directly (3):
- ZFP36L2 (ZFP36 like 2 zinc finger CCCH-type): involved in, IEA
- KMT2A (lysine methyltransferase 2A): involved in, IEA
- MFAP5 (microfibrillar associated protein 5): involved in, IEA

Further genes annotated to more specific terms (1):
- CDK5RAP3 (CDK5 regulatory subunit associated protein 3)

GO term: definitive hemopoiesis
A second wave of blood cell production that, in vertebrates, generates long-term hemopoietic stem cells that continuously provide erythroid, myeloid and lymphoid lineages throughout adulthood.
Identifier: GO:0060216
Synonyms: definitive haemopoiesis; definitive hematopoiesis
Parent terms: is a hemopoiesis
Child terms with annotated genes: definitive erythrocyte differentiation (1)
